Organism: Caenorhabditis elegans
Source: Gene Ontology annotations
Aspect: molecular function
Evidence codes: IBA biological aspect of ancestor; IDA direct assay

Genes annotated directly (1):
- sqv-7 (UDP-sugar transporter sqv-7): enables, IDA PMID:11259660; IBA

GO term: UDP-glucuronate transmembrane transporter activity
Enables the transfer of a UDP-glucuronic acid from one side of a membrane to the other. UDP-glucuronic acid is a substance composed of glucuronic acid in glycosidic linkage with uridine diphosphate.
Identifier: GO:0005461
Synonyms: UDP-glucuronic acid transmembrane transporter activity
Parent terms: is a pyrimidine nucleotide-sugar transmembrane transporter activity; is a carboxylic acid transmembrane transporter activity
